smc-4 (Structural maintenance of chromosomes protein 4)
Caenorhabditis elegans, TFLink, small- and large-scale evidence

Targets (41):
adm-2 atad-3 atf-2 atx-2 drap-1 ears-2 eat-16 fbxb-58 fkh-7 gob-1 his-3 his-48 hsp-1 hsr-9 iff-2 ins-39 larp-1 lin-10 mans-3 mob-3 mrck-1 mtcu-2 mtm-3 nhl-2 nrde-2
nspc-17 pbrm-1 pck-2 plrg-1 rpl-11.2 rpl-7A rps-12 rps-19 rps-28 set-21 ska-3 snf-7 spe-48 tag-340 tim-1 wip-1
